Organism: Homo sapiens
Source: Harmonizome dataset DISEASES Text-mining Gene-Disease Association Evidence Scores
Set type: disease
Association: gene-disease associations from automated text-mining of biomedical literature
Measurement: association by text-mining

Genes (133):
MYO7A, USH2A, USH1C, PCDH15, CDH23, CLRN1, USH1G, WHRN, ADGRV1, PDZD7, GSK3B, RPGR, OTOP2, OTOP3, GJB2, ABCA4, PCDH11Y, NINL, EML2, OTOP1, PCDH11X, GJD4, CIB2, PCARE, EML5,
CHML, CEP250, EYS, CDHR5, TRIOBP, MYH7B, LRRC18, GSDME, CDHR2, MYO15A, MED12L, POU4F3, PDE4DIP, CRB1, PLXNA4, SIAH2, CETN1, OPA1, MAGI2, POU3F4, MYO6, URI1, TTC21B, CDHR1, ABHD12,
USHBP1, PRPH2, GBX2, COCH, SLC26A5, MYO5A, SPAG5, PNKP, RPAP3, MYO5B, GNAZ, DOCK5, DOCK2, P2RY14, EPB41, RPGRIP1, PDE6B, STRCP1, STRC, EML1, KCNV2, SLC4A7, TSPAN1, DOCK4, C19orf12,
CIB1, RAB27A, GSTT2, MLPH, MAPRE2, RHO, RPE65, GUCA1A, GSTT2B, GJB6, PCBD1, RP2, PEX6, RIMS1, ATP2B2, PDC, NMNAT1, GNAT2, LCA5, CACNA1D, TECTA, BBS7, MAP4, KLHL2, ESPN,
ANK3, OTOF, PCP2, FRMD6, IFT88, CTCFL, CNGB3, NEK2, FN1, MAP2, TUB, SLC26A4, LIG3, RD3, GRK1, HRK, SIAH1, POU4F1, PPP6C, MKKS, ROBO1, CXADR, CLOCK, ANK1, FZD4,
ENPEP, ABCC8, RCVRN, MEF2C, SIX1, PPP2CA, TGFB2, EEF1A1

Set: usher syndrome
A syndrome characterized by a combination of hearing loss and visual impairment. (Human Disease Ontology, DOID_0050439)
